# ZNF423 (zinc finger protein 423)

Organism: Homo sapiens
Source: ChEA3 tissue library, breast
Content: genes co-expressed with the factor in samples of this tissue

Co-expressed genes (300):
HSPA12B, NPR1, CDH5, VWF, SEMA3G, ADGRA2, HSPG2, PALM, SLIT3, AQP1, TEK, CD34, NOTCH4, DIPK2B, TNS1, AL513122.2, ARHGEF15, ROBO4, OLFML1, ANGPTL2, TIE1, PTPRB, ITIH5, CLEC14A, DCHS1,
RASIP1, AOC3, SYNPO, C1QTNF1, GJA4, CD300LG, LIMS2, TNXB, KANK3, LMOD1, ITGA7, EBF1, AC255361.1, MFAP4, HSPB6, PCDH12, SCN4B, TNS2, TCN2, ENG, ARHGEF40, GIMAP6, GDF10, MEOX1, LTBP4,
PDE2A, ADCY4, ADRA2A, RAMP2, LDB2, PKDCC, SPRY1, PLVAP, LRP1, ECM2, ADGRL4, DAAM2, CYGB, GYG2, PODN, PLXNA4, KCNIP2, PHLDB1, CBX7, HIC1, PLXND1, CD248, DPT, ZCCHC24, LHX6,
NOS3, DLL4, SORBS1, CD36, CLDN5, GLI2, ACVRL1, TBX15, ZBTB47, GPIHBP1, ACACB, ADAMTS5, MAGEL2, CFD, SH2D3C, PDGFRB, SCARA5, MOCS1, LPL, PALMD, SPARCL1, DOC2B, PNPLA2, RERE, TNN,
SERPING1, MGLL, IGF1, GIMAP8, PNMA8B, SKI, KANK2, PECAM1, GPX3, SERPINF1, EPAS1, GSN, CD93, MRGPRF, GALNT16, AQP7, MEOX2, JAM2, CPXM2, RAI2, FZD4, CYYR1, ADAM33, FES, KDR,
PTPRS, PLIN1, KIF26A, BTNL9, HSPB2-C11orf52, SCARF1, LIPE, PREX2, ZNF853, ZDHHC1, EGFL7, TRARG1, IGF2, MYH11, ALDH2, RAB3IL1, FBLN2, PDZRN3, H6PD, TMEM37, ECSCR, RUNX1T1, DEPP1, FILIP1L, CRTC3,
GPD1, CLEC3B, SOX17, RASL12, CYB5R3, SCN4A, EMCN, FLT4, PLIN4, SOX18, NATD1, MCAM, GYPC, ARAP3, FCGRT, S1PR1, SELENON, EBF2, LILRB5, CCDC69, PLPP1, CCDC80, PEAR1, SORBS3, ASPNAT,
PRELP, GPRC5B, TLN2, JCAD, HSPB7, CTIF, TGFBR3, SVEP1, CIDEC, LAMB2, KCTD12, KIAA1614, NOTCH3, ZFTA, TMEM204, SASH1, SLC29A4, CCL14, LTBP3, EHD2, PRRT4, HOXD9, CNTFR, PLEKHO2, SIK2,
C14orf180, ADD1, ARHGEF17, CXCL12, CCDC3, ISLR, ADIPOQ, EGFLAM, LRRC32, DGAT2, PTH1R, ARHGAP31, DTX1, SOCS3, IRAG1, STAB1, A2M, TCF4, KLF2, FMO2, SNTA1, PLAC9, RAPGEF3, RP5-1052I5.2, OR51E1,
SHE, DOCK6, ATP1A2, DDR2, COL4A2, COL15A1, ACADS, GDPD5, NR1H3, LEP, TEF, GPR146, ENPP2, MVB12B, PPP1R12B, TSHZ3, C1R, APOLD1, CHRDL1, ANK2, CEBPA, PI16, VEGFD, COL18A1, LRP3,
FBLN1, ACTA2, CNRIP1, FLT1, ITGA9, IGSF10, LHFPL6, AC009336.19, RAB43, TNFSF12, TACR1, ACVR1C, CLIC5, PDGFD, BOK, KALRN, PCOLCE, HRC, CASKIN2, THBS4, GIMAP1-GIMAP5, ITSN1, DCN, PLPP3, ACE,
PRX, CGNL1, HDAC5, RILP, SLC19A3, RAPGEF1, RASA4B, PLPP7, EPB41L2, TCF15, MXRA8, NUCB1, HDAC7, MGAT3, CDH23, FBXL7, TSHZ1, SUN2, PLEKHA4, TBKBP1, HYAL2, AQP7P1, ARHGEF25, STAT5A, FHL1
